Set: synaptic vesicle
Species: Homo sapiens
Database: Harmonizome dataset COMPARTMENTS Text-mining Protein Localization Evidence Scores
Description: A secretory organelle, some 50 nm in diameter, of presynaptic nerve terminals; accumulates in high concentrations of neurotransmitters and secretes these into the synaptic cleft by fusion with the 'active zone' of the presynaptic plasma membrane. (Gene Ontology, GO_0008021)
Set type: cellular component
Association: protein-cellular component associations from automated text-mining of biomedical literature
Measurement: association by text-mining

Genes (387):
SYP, SYN1, SYT1, SV2A, SLC17A7, RAB3A, SLC18A2, VAPA, SLC18A3, VAMP2, SYN3, SLC17A6, NSF, SLC32A1, STX1A, SYN2, SV2B, DNAJC5, UNC13B, SV2C, STXBP1, SYT2, MARCHF7, SLC30A3, SLC17A8,
BSN, RPH3A, SH3GL2, RIMS1, SYNJ1, AMPH, UNC13A, SYNPR, VAMP1, STON2, CHAT, SNAP23, SNAP91, DNAH8, TH, KIF1A, GAD2, SYT3, SYT4, NPS, TAC1, BDNF, SNAP25, DNM1, PPFIA3,
VAMP3, SNAPIN, CALM3, CALM1, CALM2, OTOF, ACHE, PPFIA1, DBH, FIG4, CALCA, RAB3C, SVOP, NAPA, NGF, ATP12A, ATP4A, RAB1B, CPLX1, EPS15, RAP2B, RAB3B, SYT7, ERC1, SAR1A,
DTNBP1, ARF3, SCG2, NDUFB11, SYNGR2, SYT11, PACSIN1, CLCN3, SLC18A1, PCLO, SLC10A4, CHGA, NPY, STX1B, NCS1, DMXL2, MGAM, SYNGR3, PVALB, CHGB, PACSIN3, CACNA1B, DNMBP, BCHE, RAB3GAP1,
SYBU, NLGN1, CALB1, ITSN1, SST, SVOPL, CCK, DDC, SRC, VIP, HSPA8, SLC6A1, SYT6, CPLX2, SYT5, CAMK1, NTS, CDK5, BIN1, KIF1B, RAB3D, SYNJ2, MAP2, IGKV1-17, PDYN,
ATP6V0A1, SNCAIP, DNAJC6, RAB5A, CALB2, SEPTIN3, PLA2G1B, SNCB, ANXA6, CAMK2G, RCAN2, SLC6A4, GRM7, LRRK2, MBOAT2, STX4, SYT9, NECAP1, INPP5A, DNM2, SLC5A7, TFRC, GAD1, DNAJC5B, INS,
SCAMP1, SEPTIN5, AQP6, SLC1A3, ATP11A, UNC13C, RAC2, ERC2, EPN1, INPPL1, AP1S2, GPHN, CERK, CSNK1G2, AP3M2, INPP5K, FGF22, RIMS2, MYO5A, SYT14, DENND4A, GAL, P2RX1, PI4K2A, YKT6,
SGTA, RBFOX3, GAP43, SPNS3, HTT, SEC14L1, SYT12, STX19, CSNK1G1, SLC17A9, RIMS3, NTF3, TPH1, GDI1, UNC93A, GP2, SLC22A25, FBXW9, MARCKS, ENO2, TOR1A, CASK, STX3, SYTL4, PRDM11,
CLINT1, SEPTIN6, TF, SLC22A24, CAPS2, NPDC1, TECTA, ANXA2, GRIA1, SERPINA3, RAB15, GSTA3, SH3GL1, SLC6A17, KIF3A, POU4F2, SYPL1, GSTA4, GSTA2, GSTA1, PIP5K1C, GNRH1, SNCG, POU4F1, GRIN2B,
MUSK, SLC22A23, CHRNA4, INPP5D, MAOA, DOC2A, WDR7, CRLF3, CPE, AP1S3, RALA, RPH3AL, AP2M1, CSN1S1, SRCIN1, SLC4A8, DNAJB1, SLC1A2, PIP4K2A, PNMT, SYNGR1, OPRM1, NCAM1, PNCK, GRIN2A,
CDK16, HCRT, ICA1, MT3, SLC6A5, VAMP4, ADCY2, OCRL, SERPINA4, BLOC1S5, NECAP2, STON1, CTBP2, GFAP, CA4, SYT10, TRIM9, POTEI, TRPV1, GRM3, BTBD9, ACT, POTEF, GDNF, ZNRF2,
FBXL20, TRPM7, DCLK1, NRXN1, MAPT, DNM3, GLS2, SGTB, PICALM, PPT1, KIRREL1, HAP1, KCNJ13, KIF5B, FGF2, SLC17A5, NRN1, MADD, AP1S1, APP, AP3B2, NES, P2RX3, KIF1C, MYO6,
PLEK, ZNRF1, ACTG2, ACSL4, NAPG, SH3GL3, DRD2, BICD1, SLC1A4, ANAPC7, GDF5, ARF1, PRRT2, GHRL, GDI2, SNRNP40, SLC22A20P, KCNC4, GLS, PRAF2, OPHN1, P2RX2, DUSP14, SYNC, ACTA2,
SYT13, SEPTIN7, MNX1, MAPK8IP3, RAB10, SNPH, RCAN1, FRS2, RAB27A, APLP2, OSTM1, CA1, ASIC1, DRD1, SCN3B, MECP2, SGIP1, ABAT, KIFAP3, TTYH1, RABAC1, LGALS4, PLD4, DBNL, CSAD,
STX6, SRR, INPP4A, RND2, AP1M2, DLG4, USE1, SHANK2, CHRNE, ALB, SLC6A3, PACSIN2, BASP1, UBE2S, THY1, RAB8A, SMN1, CACNG2, USP14, SLC30A4, GRM2, CLCN4, MBP, SSR1, SLC8A3,
TAP1, NDUFB7, PSMA2, GLUL, NAGLU, GLUD2, SCFD1, SCAMP5, SYTL5, PSEN1, MAP1B, KCNC3
